# distal arthrogryposis type 7

Organism: Rattus norvegicus
Source: Rat Genome Database disease ontology annotations
Evidence codes: ISO sequence orthology

A distal arthrogryposis characterized by inability to open the mouth fully and pseudocamptodactyly that has material basis in heterozygous mutation in the MYH8 gene on chromosome 17p13.1.

Genes annotated directly (2):
- Myh8 (myosin heavy chain 8): ISO from CTD; ISO from OMIM; ISO from ClinVar PMID:12800911; 1 more
- Fbn2 (fibrillin 2): ISO from ClinVar PMID:11536364; ISO from ClinVar PMID:11754102

Identifier: DOID:0111603
Synonyms: DA7; Dutch-Kentucky syndrome; Hecht-Beals syndrome; Hecht Syndrome; inability to completely open mouth and short finger-flexor tendons; trismus-pseudocamptodactyly
Parent terms: is a distal arthrogryposis; is a autosomal dominant disease; is a syndrome; is a Trismus; is a Multiple Abnormalities
